Organism: Mus musculus
Source: MSigDB 2026.2.Mm, GO biological process

Members (24):
- 4930447C04Rik (RIKEN cDNA 4930447C04 gene)
- Atm (ataxia telangiectasia mutated)
- Blm (Bloom syndrome, RecQ like helicase)
- Brip1 (BRCA1 interacting protein C-terminal helicase 1)
- Dna2 (DNA replication helicase/nuclease 2)
- Exd2 (exonuclease 3'-5' domain containing 2)
- Helb (helicase (DNA) B)
- Helq (helicase, POLQ-like)
- Kat5 (K(lysine) acetyltransferase 5)
- Mre11a (MRE11A homolog A, double strand break repair nuclease)
- Nbn (nibrin)
- Pias1 (protein inhibitor of activated STAT 1)
- Rad50 (RAD50 double strand break repair protein)
- Rad52 (RAD52 homolog, DNA repair protein)
- Rbbp8 (retinoblastoma binding protein 8, endonuclease)
- Rnf138 (ring finger protein 138)
- Setmar (SET domain without mariner transposase fusion)
- Skp2 (S-phase kinase-associated protein 2)
- Slx4 (SLX4 structure-specific endonuclease subunit)
- Smarcad1 (SNF2 related chromatin remodeling ATPase with DExD box 1)
- Spo11 (SPO11 initiator of meiotic double stranded breaks)
- Ube2n (ubiquitin-conjugating enzyme E2N)
- Ube2v2 (ubiquitin-conjugating enzyme E2 variant 2)
- Ufl1 (UFM1 specific ligase 1)

Gene list: GOBP_DNA_DOUBLE_STRAND_BREAK_PROCESSING
DNA double-strand break processing
Exact source: GO:0000729
